Kinase: MKNK1 (MAPK interacting serine/threonine kinase 1)
Species: Homo sapiens
Database: KEA3, mentha library
Content: binding partners from mentha

Interacting proteins (39):
DDAH2, KIF1C, PAK2, EIF4G2, MAPK14, CREM, EIF4G1, APP, SPRY2, PPP2CA, RAB5A, PPIA, ID1, FANCA, MYH13, PDK1, RCN3, DMBX1, RNASEH2B, PRKDC, ATXN3, KIF18A, UBE2D1, HSP90AB1, EIF4G3,
PHAX, MOV10, EIF4E, TNIP2, BOD1L1, PARD6B, HGS, LLGL2, CREBBP, DNAJC7, MAPK3, MAPK11, HIPK2, MAPK1
